# hsa-miR-103a-3p

Organism: Homo sapiens
Source: ENCORI (starBase), predicted sites supported by Argonaute CLIP-seq

Targets (2778):
UBE2C, SECISBP2L, TNIP2, GDAP2, MOAP1, GINS4, PLAG1, PPIL4, PABIR2, TRAPPC1, LARP1, CITED2, ZNF747, CRELD1, PEX13, PCSK5, FSD1, ATP5MC3, TMEM259, EIF3A, S1PR3, MTMR12, RHPN1, NDUFS7, CCNQ,
PPME1, EXT2, CHEK1, ZNF142, MS4A1, PPP2R1A, COL6A3, PHKA1, GIMAP1-GIMAP5, NEK6, ARFGAP2, SUGT1, C1orf21, TTL, ASB1, MYO5A, TMC7, RTL10, PMEPA1, SH3PXD2B, MRPL37, RBM24, SUDS3, DNAJB11, CD276,
CHMP3, BLZF1, C11orf24, GABARAPL1, FKBP5, HACD2, CHPT1, ZNF701, PEBP1, CLTC, CD37, IL17RD, DPY19L4, POU3F2, CAPZA2, SEPTIN11, IGF1R, CLSTN3, PIK3R2, SIK1, MXD3, ANKRD46, SCOC, ITGA6, ZCCHC2,
LRIF1, PEX26, GOLGA4, DAPK1, ATP1B1, CDCA5, ARFGEF1, MZB1, MRPL19, SNX11, C2orf68, PIKFYVE, BTBD7, TPD52L2, SGMS2, KLC1, HSPA8, ARAF, TOR1B, ARHGDIA, PLEKHO2, TBC1D9B, AC011511.4, PIK3R1, TRAF4,
TUFT1, RBM26, HADH, WASL, IVNS1ABP, LYPLA2, MIS18BP1, TATDN2, DPP8, PANK1, PDE4D, TICRR, PRRC2C, MTMR9, RBPJ, SETD1B, NAA30, NDEL1, CCNT1, CSF1, UHMK1, U2SURP, POLE3, TGFBR2, DUSP3,
GAA, SPTAN1, TMED9, LRRC59, VMA21, PMPCB, IP6K1, LANCL1, HTT, TRIM35, KMT2A, RPS6KA3, NSD2, NAB2, BLOC1S6, ANKRD11, LARP1B, AGO4, ATF7IP, P4HTM, NFKB1, GRSF1, UQCC1, RSF1, PCDHAC1,
AC091167.2, PDXK, TLE4, ST3GAL5, NF2, NUFIP2, VCP, R3HDM4, HELZ, BDNF, BACE2, PI4K2B, KATNB1, GOSR1, TXN2, BRD8, GNAI3, COG3, SINHCAF, RAB8A, TMEM268, NUP188, SSRP1, PRMT2IP, RIMS3,
SNX12, RASSF5, EIF2AK1, ALDH1A3, WDR35, RNPS1, FGFR4, USP10, TRAPPC2B, ICMT, TMEM33, TMEM123, DICER1, IRX3, TXNDC5, MAP2K3, RASD2, PTBP2, HSPE1, SACM1L, ADAR, ANKRD50, ADRB2, IFNAR2, NHSL3,
ZNF85, H2AZ2, RRAGD, RNF144B, UBN1, RASAL2, SIRT7, HIF1AN, SLC52A2, PLPPR2, ISOC1, VPS51, GMPR2, SNRPN, ZNRF3, ADAM22, DHDDS, GNPDA1, PCSK6, CYB5R5, PAPPA, UBE2W, GPR27, ASF1B, USP11,
GOPC, PANX1, SMPD1, POLDIP3, RORA, ITGA7, PSME3, ENDOD1, NT5DC3, NGRN, UBTD2, KIF1A, NCS1, PPP2CA, NXPH1, MMP2, IRF2, UBAP1, TTC23, TUBB4B, CAMKV, TMEM256-PLSCR3, USP3, BUB3, LRRC57,
XPR1, DVL3, RRAGA, INSR, PRKACB, GLIPR1, SERBP1, LSM14B, UBR3, AGO3, TRIM11, HDAC10, CTSB, CTNND1, FKTN, ADAP1, XYLB, ST3GAL1, LRIG1, NEBL, SYNRG, GRK6, ESPL1, TPD52, NAGA,
PIGB, PCDH9, PDLIM1, ZNF267, SOBP, SETD5, PRKAB2, ARFGEF2, PXDC1, EI24, AAGAB, KMT2B, PCDH1, ZNF512B, RNF216, GDI2, HPRT1, OSTM1, ENTR1, ZNF25, IGFBP5, VAMP7, MINK1, ENG, TRIP10,
CDK8, THUMPD1, VOPP1, FERMT2, FSCN1, PRP4K, GOLGA8B, PPM1A, SLC7A2, ACADVL, INO80, HNRNPL, TMEM100, ETV1, SLC36A1, NFAT5, NUDT8, CTC1, HOXC8, AGAP3, SAR1A, PAG1, HIP1, PAXIP1, PITPNA,
SEMA4B, SPRY2, SLC35G1, PFKM, ADNP2, SLC46A1, LMNA, C1QTNF5, STK40, MIDEAS, YIPF5, BLMH, RHOBTB2, WASHC4, ECHS1, USP19, CDH1, GLS, PTEN, ANXA11, DGLUCY, NBR1, SCAF1, USP47, CPEB2,
MYADM, YIPF6, DCTN3, GRAMD2A, ZFAND3, NEO1, TMEM170A, LITAF, SNX30, MFHAS1, LYPD3, RIC1, DAP, EPAS1, DLG4, MFRP, DPYSL3, RAB35, IRF2BPL, FBXL20, RFC5, CAMSAP3, CARD19, LINGO1, CHML,
PPT1, GABRA4, PDP1, HNRNPR, ABCD4, SEPTIN5, KATNBL1, TSPAN5, RELT, ACVR2B, ITSN2, SCAMP3, STK24, PRDM4, PAFAH2, GCC1, ZMAT2, QPRT, USF2, HID1, LAMC1, WDR36, APC, ARNT, PCDHA13,
SYNJ1, DHX33, WEE1, LRPPRC, NUCKS1, NAV2, HUWE1, UBR4, ARHGEF7, FNBP1, MPHOSPH9, PCLAF, POF1B, AC114490.1, VDAC1, ZYX, SEPTIN3, OGFR, RHPN2, BRSK2, JADE1, TCF4, ARFRP1, SBK1, SIPA1L2,
PPP1CB, PLPP3, VTI1A, FANCD2, IARS1, PLSCR3, PRKCE, ZNF506, PALLD, DNAJC9, CYB561D1, HMGA1, WNK1, CTDSP2, SLC9A6, ZNF362, SNX18, KPNA6, DYRK2, GPX1, LBR, CLDN12, TUBA1C, TAB3, UBE2I,
NCAPD2, CRAMP1, NIBAN2, FKBP10, ABHD2, SRSF1, PLA2G15, ABCC5, CIAPIN1, ITM2C, PPP1R3D, DVL1, USP28, MEF2D, RNF40, VAMP8, MAN2B1, ZNF526, PLS3, AC010422.3, ZNF627, SPRY4, TREX2, GALNT2, CC2D1B,
FAF2, CHD1, RAB4A, MON2, RBM14-RBM4, AP2A1, TTLL5, OAS3, HELLS, MKLN1, CFLAR, NPAS2, RPS24, PPP2R5C, ERMP1, MPZL3, LRP1, TOMM20, AKAP10, SUMF2, CSDE1, NAV1, AP3M1, MICU1, SUPT16H,
SLAIN2, MXRA7, LRCH2, ZNF516, UBE2J1, DUSP5, CIP2A, RREB1, NPEPPS, MACF1, ACTR3B, GINS3, RAB11A, RHBDD2, SUN1, PAK2, TNFRSF10B, AP1S2, ENTREP3, DEPDC1B, EGFR, ERAP1, ZNF200, PPP6C, HAUS7,
TMEM18, OPA1, LAMTOR4, NUAK2, OGT, ACD, ARMCX2, WDTC1, C11orf68, SQSTM1, LDB1, CCNT2, TBC1D14, ZFP28, APEX2, NKX3-1, PSAT1, FLNA, PRKG1, CYSTM1, AL365205.1, AGT, IKBKB, APOBEC3C, DHX30,
MAP3K3, PLAGL2, NPTN, IFT46, LAMTOR3, JADE2, COL8A1, ZBTB20, ESRP2, JUP, CALU, FKBP1A, SYPL1, PCDHA2, MOB4, SKIC8, MLEC, PPM1D, DNAJA1, M6PR, RPLP0, C5orf24, GPATCH8, PLPP6, FGF5,
MPDU1, DDX18, OXA1L, RARG, SMYD5, SIRAL2, SAPCD2, HCFC1, ERGIC1, MCCC2, SENP5, SPRTN, SLC30A1, IQGAP1, RBBP6, EIF2S3B, ZKSCAN1, HSD17B12, FOXK1, PAICS, BOLA3, TM4SF1, NAP1L4, MYO5B, STYX,
PYM1, SLC2A6, WDR82, JAK1, SPTLC1, VPS50, MBTD1, FBXW7, TTC39C, EPHA3, PRTG, ELMOD1, DPYSL2, NUMA1, ASXL1, PRPS2, AMMECR1, DGKD, MYO1C, PLEK2, MAP1A, DYNC1LI2, PRKDC, EHD2, FADD,
AC093884.1, CIZ1, SNIP1, AK3, AICDA, HGSNAT, YTHDC1, RAC2, MYCN, MOB3A, IRS1, CCT3, CNN3, GPR63, PIP4K2C, SGK1, ENPP4, ZER1, CLCN5, USF3, PGAM5, AC244197.3, EEIG1, INTS14, VCAN,
TNFRSF21, NOB1, TRIOBP, PPP3CA, PSMF1, GLT1D1, SMAD7, EPHA7, BAK1, VPS36, INSIG1, TRMU, DYNLT3, SLC35D1, FHL2, CTSD, OTUD4, UBL3, SLC15A4, DNAJB6, SLC35F2, TVP23B, ZBTB46, RNF38, TBPL1,
PGAP3, EDEM3, MYB, SLC5A3, FECH, CD99L2, DSC3, RBM7, CDK6, MAFK, ABCB6, GANAB, BRI3, ALDH3B1, CDKN1C, NACC1, KAZN, PPP4R1, SLC4A7, FXR2, ALDOC, STAT6, SMC2, VAMP1, SLC22A17,
TBKBP1, PXDNL, CENPM, CD274, NUP210, BCAP31, CCDC71L, PDCL, CLCN3, EMP1, SPAG9, MXD4, BACE1, GAN, THAP6, PHACTR2, YKT6, APOD, DKK1, ARHGEF9, CHD2, TCP1, RAPGEFL1, SELENOS, CYP26B1,
CELF1, SESN1, TMEM70, RGS3, AL355315.1, CALM1, TRPC4AP, FDFT1, PCDHA8, CEP20, LMOD1, DUSP14, ICE1, STXBP3, INPPL1, PROX1, NMI, FAM114A1, PALM2AKAP2, POLR2D, KXD1, NPTX1, KCTD12, NME4, ARRDC4,
PDZD8, PCYT1A, MYH9, SNTB2, NPLOC4, PDE4B, VCPIP1, SLC23A2, MGME1, LARGE2, MFN2, RACGAP1, DCAF8, FHIP2A, RTL6, TNRC6B, NSMF, SLC25A10, SRPRB, ERLIN1, AARS1, SEC24B, HSDL1, KIAA0930, BCL2L2,
NIN, RNF13, ENTPD1, ATRNL1, DCAKD, PHLDA3, SLC39A10, SLC35H1, RAD9A, ARHGAP35, CCDC88C, KMT5A, SOWAHC, TPCN1, FCF1, MAPRE1, TFAP4, BRF2, SOS1, DENND5A, AADAT, DHX37, CDC23, KMT2D, EFNA4,
RBM33, PCDHA4, POU2F1, MAD2L2, FAM89A, FOXG1, NAA15, ZRANB1, COPS7B, PANK2, AL049844.1, PDIK1L, SNW1, NECAP2, ARHGAP18, EMP2, TIGAR, TMEM258, CRIM1, ARMC8, PRSS23, OXSM, ABHD12, CX3CL1, KDSR,
OAS2, SLC39A9, ZNF134, AC104452.1, GOLT1B, MAP4, ADAMTS19, SEMA3A, HNRNPD, PPP1R8, SEPTIN2, CPD, KIAA0319L, USP6NL, PRRG1, POFUT1, AC055839.2, RIMOC1, NECTIN1, IL1RAP, IPO4, C6orf62, RPA1, MBD6, WBP1L,
CARNMT1, GRIN2A, PSMB5, RELN, TK1, TENT4B, ARHGAP32, AC007192.1, GID8, PEX19, NICN1, AGO2, MYO10, SLC60A1, XPO4, PCNX3, WDR6, CISD2, PLXNA2, CDC42BPB, AHNAK2, PPP6R3, PPP2R2D, CENPK, ATXN1L,
ATP5F1E, ZDHHC22, MYOF, AL031708.1, ARFGAP1, NRIP1, PWWP2B, ZFP91, MAF1, MRI1, IRAK1BP1, CCDC47, NCSTN, EPB41L4B, RAF1, NEURL1B, WWTR1, HDGFL3, AKAP1, BDKRB2, MKNK2, ATP6V0B, TNIK, TRAK1, WNK3,
TYRO3, CCND1, SRRM2, TTPAL, CCDC28A, ZC3H12C, RPL28, SNRPC, G3BP1, COTL1, TUBA1A, SUGP2, TMEM254, CLASP1, SLC25A11, RAI14, EXOC2, KIF5B, VPS26C, RIMKLB, TMEM250, RNF8, IFIH1, MYBL1, SCAP,
ZNF346, NCOA4, DENR, SEPTIN8, ZMYM2, DAZAP2, PCDHA7, TNFAIP1, TNS3, LMAN2L, MED1, CREB5, HK2, JPT2, TMEM248, TSC1, ST13, CHMP7, LRSAM1, E2F3, ANKRD13D, JOSD1, GRIN1, RAB22A, ASH1L,
SLF2, SLC30A4, APLN, INTS5, TRAF3, AKT3, C1orf226, BLCAP, AASDHPPT, RNF144A, SHPRH, C15orf40, LSM12, NOC3L, MRPL48, ZDHHC16, PHYHIP, APMAP, RARS1, BCL2, HNRNPUL2-BSCL2, C19orf12, CSTPP1, CKAP5, ADD1,
AL139300.1, GPS1, NHLRC3, TLE1, CCAR1, TRIAP1, LYSMD2, KIF1C, PEX12, MAPKAPK3, KMT2E, DNM1L, CIBAR1, PPP5C, SMC5, HAPSTR1, ALDH1A2, EFNB2, SEL1L, ZCCHC17, FAM171A1, STARD10, ARIH1, KLF11, HOXB7,
FRYL, SERPINH1, CBL, FZD4, EIF4G2, HIRA, MORF4L1, TGFBR3, SUN2, TAF7, FZD6, ZNF689, ATP2B1, KPNA4, SPON2, DAGLA, ATP7B, ARL1, AMT, CDC25A, ZHX1, VGLL4, UROS, RAPH1, MED22,
DBNDD2, UBE2R2, FNIP1, FZD5, UBR5, ZMYND8, CA12, ARHGEF12, SACS, SLC25A36, RAN, TIMCC, CSNK2A1, CHST14, RNMT, SLC35F6, AFF4, SLC38A9, ATP5F1C, EPM2AIP1, POLR3H, GLOD4, TULP4, DCAF5, PDRG1,
DCTN1, RPL14, TMEM109, CARD10, ATL2, FAM43A, RBM20, TSPYL2, DHTKD1, AGO1, VEGFA, PDPR, COQ8A, RDH11, BACH1, PHTF2, ST3GAL6, NUP50, MECP2, KCNG3, NR4A1, GDF1, SLC1A5, KRTCAP2, SRM,
STX3, PDE4A, TACC1, MYO1G, CCND2, MEX3C, FURIN, YIPF4, CASK, UBE3B, COP1, SOX6, STC1, CLUH, WAPL, TMTC3, GABPA, THRB, ANLN, DEDD, FOXJ3, MAP3K9, IMPDH1, ANKRD17, ZNRF2,
ECHDC1, SNX16, KCTD15, YWHAB, RARB, KIAA0232, EIF5, PPP1CC, IRS2, ZNF697, SLC45A3, RRAGC, ING5, SCN2A, NPR3, ZMIZ1, STMN2, DIAPH1, VPS4A, RAD21, CASP3, LSM11, POLD3, FGFR3, ANP32E,
MOB3B, CDK5R1, ARMC1, TOLLIP, AMOT, NAA20, GRK3, LRRTM2, NADK, ETF1, PNISR, AKIRIN2, SNURF, ATG2A, TFAM, SRP72, RAB10, ZMIZ2, PPIP5K2, NHERF2, TRAM1, TP53I11, SUZ12, CD151, BCAM,
PLSCR4, ENTPD7, BCAT2, ACVR1, PGP, SLK, YAF2, AMOTL2, BSDC1, NMT1, TEAD1, FRY, ZNF500, CNTNAP1, MRPS16, HNRNPAB, AREL1, RFK, CYBC1, PIK3C2B, SLC66A1, KCNK5, SLC26A2, NLGN2, CAMKK2,
TMEM229B, GRB2, AUH, BZW1, MBNL2, RPS6KC1, ATP2B4, PCGF5, RDH10, SRPK1, MAMSTR, ZNF623, GATC, PTPN1, ORC5, C8orf33, OTUD7B, ARL8A, UTP14C, FHL3, FOXN3, PLRG1, KCNMB4, PFKFB4, CAPRIN1,
TSEN15, AXIN2, SNX19, GPRIN3, UBE2D3, AHCY, EFCAB14, PYGB, CLSTN1, ENPP2, DGCR2, GRIA3, TMEM255A, HMBS, ZNF707, RUNX3, CHIC1, DNAJC24, POLDIP2, EPB41L1, KCNJ11, SRPX, TRAM2, YOD1, FN3KRP,
TECPR2, NISCH, NOTCH2, OMG, SUCO, ACAD9, CDK17, CYP27C1, CD48, NRP2, SEC22C, VCL, PTK2B, PTPRD, PKD1, SOS2, SVIP, ARHGAP5, CRIP2, SSU72, UBQLN1, ZBED6, WNT7B, GOLGA3, BAZ1B,
VAPB, EMC4, TAFA5, SOCS4, ESRP1, ATP6V0E1, KLHDC10, EDEM1, AP1S3, TMED10, CD59, STARD7, CDT1, FBXO10, MCU, AC073508.2, MYL6, FAM168B, FOXO3, PRPF40A, GYG1, PAWR, ZNF532, STX1A, ACP2,
TAGLN2, CHORDC1, DDX49, GFAP, PDCD11, CKB, OTX1, DCBLD2, ZNF14, CD47, ZNRF1, NMD3, SLC2A3, EXOSC6, DDX3X, CCDC127, SNCG, RNF44, KIF5C, GIMAP5, ATP6V1B2, PGS1, SMAD2, ARID1A, ZNF609,
DDX11, PI4K2A, PTPRN, SOCS6, UQCR11, IGHMBP2, DNAJB4, EZH1, RTN3, SNX17, WNT3A, PGAP6, UBE2K, SEMA6A, NEDD9, CAAP1, NPC1, NAGLU, AMOTL1, JPH1, MTR, ATG13, KCNN4, GSE1, AGFG2,
HSPG2, SLC27A1, ZBTB38, RAB6A, TOMM6, LAMP3, MTARC1, TFRC, TBL1XR1, SLC35A4, IDH3B, SGCA, ZNF148, PRELID3B, ABI2, UBE4A, FGFRL1, SCAMP5, TBC1D24, ZRANB2, PRR14L, CHD7, TRNP1, CYB561, G3BP2,
ATG4B, TPPP3, CREBRF, IRF4, KPNB1, ARL2, EXOSC9, PRKACA, SH2D3C, TP53, ATP6V1C1, FAM107A, SCN1A, GDI1, TBC1D2B, SPOP, SESN2, SLC20A2, CSNK1A1, TFAP2A, MFSD12, PHC3, ZNF322, ZBTB16, MRPS2,
MLLT1, POM121C, TBC1D12, GLUD1, SLC25A22, KIF1B, PIP5K1A, FBXO21, YWHAQ, SPA17, SUMO3, SCAF8, POLR3D, CUL4A, NOL6, ADGRE5, FAM234A, HMBOX1, MTUS2, GRB10, THOC2, ABI3BP, WDR83OS, TBC1D9, RNF24,
ZNFX1, SGO1, ACBD3, MBNL1, FRK, GOLGA1, PIGC, PNPO, EML4, PDIA6, ZCCHC24, PDK4, CDC42EP3, QSOX2, LMNB2, ZSCAN22, PATL1, VPS37B, WDR33, ATP1B2, SHROOM3, GORASP1, CA2, MAFG, ZDHHC9,
AKAP13, AC000093.1, PRKD3, CDC25B, PURA, SLC39A1, GATAD2B, PEG10, TTYH3, BCL2L2-PABPN1, RAB11FIP1, TBC1D13, GAREM1, ACSL4, SURF4, SPRYD3, RSL1D1, GPRC5A, CASP2, ALB, DESI1, PHB1, MAP3K2, CFL1, CDKN2A,
RAB40B, RNF41, UBE4B, NCALD, DUSP7, LRRC61, BRWD1, TLL1, MMP14, TAF13, HIGD1A, KPNA1, GSTCD, ASPH, RBM12, BIRC5, PRSS22, FLYWCH1, AGPAT5, MTFR1L, METTL9, PTMS, RGMA, TAOK2, TRIP11,
SUCLG1, SLC9A8, REEP3, AK4, RNF43, HMGA2, SNTA1, GNPNAT1, CDKN1A, HLF, YAP1, SLC1A2, ANKRD12, C1QB, PLXNA1, TSPAN9, COL5A1, EPB41L5, OS9, CDC14B, MED26, UGGT1, TSPAN1, SLC11A2, HLCS,
QKI, RUNX1, TSPAN7, SCAMP4, RBSN, UBAC1, APBB1, AP2M1, CTSF, GNB1, NARF, ARF6, B3GAT3, ADARB1, PSMD7, SNX3, PFAS, TNFSF9, AL121758.1, CDK2, SPTBN2, WIPI2, PRKAR2A, RGS4, LIN28B,
SPIN1, ENSA, MIB1, PNPLA7, MLXIP, SON, MAP3K7, RIF1, NR2C2, LMTK2, NRBP1, CGGBP1, VIRMA, BTN3A1, REV3L, SLC38A1, EIF4G3, CTSA, FNTA, MAPK8, PTAR1, YWHAH, CSNK1G3, HRK, MTPN,
ZNF585B, CHST3, MED13, CDIN1, BACH2, PHACTR4, SH3BGRL2, PHF20, AGFG1, FASN, BCAS1, TBX3, SOCS3, ZCCHC3, ERG28, SMYD4, PDCD4, ADAT2, PEA15, DLG1, C12orf57, FOXO1, SOX12, PHLPP1, SV2A,
DYRK1B, DUS4L-BCAP29, TNFAIP3, NECTIN2, MCFD2, AP1B1, G6PD, TOB2, FOXP1, CYRIA, ZBTB39, BNIP3, ZBTB34, JARID2, DIDO1, LTBP3, KREMEN1, CPNE3, TMEM154, NREP, GRAMD4, CBX1, ATP13A2, LNX1, PPM1H,
STX16, REEP1, CTTNBP2, SLC25A39, XPOT, CPNE1, MPC1, EDC3, TADA2A, ANKRD13A, TXNIP, INO80B-WBP1, SVEP1, TTBK2, FGF2, SBNO1, SLC7A5, ACOX1, GPR107, RAB1B, NME6, TUBA4A, ADNP, AC022384.1, KIF21A,
RNF111, ACSL1, RAP2C, LRATD2, PERP, CHAC1, PANX2, SETD3, DNASE1L1, WBP1, GNL3L, TFAP2C, CDC42EP2, DNAJC6, ELOA, PRKCD, YIF1B, ELL2, CPSF6, PAQR3, LAMP1, MAPK3, ADARB2, TJP1, CFAP45,
SHISA5, AIMP2, TM9SF3, BTRC, SHOC2, GLIS3, VTI1B, TSPAN17, AMIGO1, NPRL3, CAMSAP1, KCNB1, RNGTT, ZNF622, AL136295.4, CBX2, CHUK, CTDSPL2, TMEM127, SNX1, USP36, NEFL, SYDE1, ARHGAP26, KMT2C,
TRAF7, DNAJB9, TTYH2, MME, MAEA, VPS45, ITGA2, WDR75, SH3GL1, CCNJ, HNRNPH3, ZFPM2, GNS, ADAM10, RTN4RL2, TBC1D22A, DLG3, SEPTIN9, RTL8A, CCDC6, SLC9A1, SUFU, CCNE1, NECAP1, UBE2V1,
RAPGEF5, EGLN2, UXS1, ATIC, USP42, AL713999.1, TMEM87B, PLEKHB2, RAB6B, TCF3, ATG12, ARHGAP17, SLC7A1, SMAD5, DLL1, FKBP9, RAB11FIP2, SPTBN1, CDKN2B, AC012184.2, MAK16, MCM4, ZKSCAN8, IGSF3, REEP4,
CYBRD1, UNC45A, NUDCD2, URGCP, ASPRV1, RIC8A, NEMP1, VANGL1, SMG5, MYCBP2, RHOT2, ZFHX3, REST, CLOCK, SBDS, MCRIP1, DPAGT1, STRN, CYP1B1, TMED2, KLC2, AL391628.1, IGF2R, C12orf76, CHMP4B,
PISD, AC108488.2, TNS1, GUF1, PPM1E, MIEF1, POM121, TBC1D5, AP001931.2, CBX5, MT1E, KDELR2, BCL2L11, CARM1, RAB4B-EGLN2, CDS2, TMEM35B, PPIL2, EIF4H, CITED4, SPTSSA, C6orf120, BSCL2, SCARB1, PPIH,
NPHP3, RUSF1, AFG3L2, AC010422.8, NF1, AP000944.5, GOSR2, MTMR4, SIDT1, DUSP1, EIF1AX, VAT1, SNRK, POLR1A, NFIA, NUP98, HNRNPA2B1, UBALD2, BAZ2A, DENND6A, MMP3, MTX3, WWC2, IPO7, B3GNT2,
PIM3, RAMAC, GATA2, DSEL, IP6K2, AC046185.1, DCTN4, ICAM1, ANKRD13B, UBE2A, SPECC1L, NCKIPSD, TSC22D3, MXI1, NOL4L, DNAJB12, BTLA, RFWD3, LARP4B, DDX52, IL1R1, TMEM184B, CLIP4, BAHD1, VTA1,
MAML1, LSM7, ITPRIPL2, GATAD2A, CLCN7, SHC3, PAQR9, CSNK1G2, XPO7, HTATIP2, MYBL2, PROM2, ARL4C, STXBP1, SIGMAR1, YWHAZ, PER1, ESRRA, DUSP22, TWF1, AMMECR1L, RGS5, TIMM10B, MATCAP2, SLC12A2,
ZSWIM1, NLRX1, TMEM138, RAPGEF2, BTN3A3, DIP2B, MTF1, RAB4B, MTHFR, PCDHAC2, PPIL1, USP31, CAB39, BRD1, RASGRF1, SZT2, ZC3H11A, CAVIN2, GPAT4, SFXN5, ARL10, TSPAN3, MRPL51, OCRL, ZIC5,
UBA6, CYB561A3, SORT1, TSC22D1, PTGR3, STK38, DOLPP1, STRIP1, CD80, RAPGEF1, IGFBP3, FMC1, ATP13A3, PRR13, PDS5A, PLBD2, SDC2, CNTN2, ANKRD52, PCDHA11, MBD3, IER2, SYT14, DRAM1, POLQ,
CERS1, KAT6A, CPSF7, ASNSD1, FAM219A, LUZP1, VCF1, PHF5A, KBTBD2, RNF19A, FEM1C, MRTFB, STX6, MGAT4A, ARCN1, SATB2, SNAPC3, CELSR2, ULK1, BCL11A, RABGAP1, CCNYL1, TGIF2, ELP6, CCNB1,
AC124312.1, TSLIG3A, P3H2, FRS2, SYS1-DBNDD2, FNDC3A, TNPO1, GALNT1, CLPTM1L, CAV1, PTCH1, ZNF687, PER2, SULF1, CBFA2T3, ALG11, TTLL12, DHX8, STARD13, MARCHF3, TMEM9, RCCD1, NFYC, AP2B1, N4BP1,
SF3A3, EPHA2, MPZL1, CTNNA1, CD164, MAPK10, H2BC5, ZNF704, DZIP1, RPP25, PHGDH, GRAMD2B, RNF122, COL5A2, IDH1, ATF7, NMNAT2, ASB13, DEPTOR, NUMB, SLC44A1, OTUB1, PPP2R1B, CCNF, XKR8,
FAM110C, PNPLA6, APP, SH3BP4, ASAP1, BSG, ZNF740, PSMD4, AP3B1, ARID4A, UPF2, KIF18B, SORBS2, DDX54, NSD1, VEZT, LMBR1, AC018809.3, GALNT10, HBP1, DCUN1D4, HMGCS2, ZSWIM3, UBE2Q1, SELENOI,
FMNL3, NFS1, PREX1, GET4, ILRUN, TRABD2B, BCL2L13, MAP3K20, UBE2D2, PLP1, PLEKHA5, MGAT4B, TBC1D20, PHIP, ARF3, RAB23, NCAM1, HSPB1, RASSF8, MCM7, KCNC4, SIX4, XPO1, PHYHIPL, WBP2,
KDM7A, WSB1, PRLR, UQCRC2, PSME3IP1, TBP, SLITRK5, DSG2, SLC71A2, RECK, ZBTB40, MAP3K4, RAB3GAP1, FNBP1L, ZC3H7B, DLG5, PABPN1, AF241726.1, IFFO1, SLC27A4, TAGLN3, HOXD13, NFIC, EDA, PRPF38B,
PEAK1, SIPA1L3, LRRC14, SLC25A29, PPP3R1, KLRG1, RFX1, SIN3A, MN1, PPP1R12C, ATP8A1, MPP2, TACO1, DNAJB14, ZBTB33, ATOSA, PCMTD2, ZNF592, TSR1, RMI2, HOXA3, EZR, HIC1, VPS33B, DDHD2,
APPL1, ZDHHC23, MMS19, MAPK1, HYOU1, ZBTB44, PSMD2, TOR1A, FYCO1, TLK1, PSMD3, RNF217, KLHL15, TCEA3, LATS1, CLDN5, CYFIP1, MBOAT1, PPP4R3B, DCTN2, TADA2B, FAM91A1, UTP25, PPM1F, HGH1,
DYNLL2, XPO5, ZBTB10, PEDS1, PI4KB, STK33, ACER3, KLHDC3, CALCOCO2, PCDHA1, AURKA, GSK3B, PPP2R5A, CNOT6L, PPFIBP1, FARSA, SMURF1, RCE1, INTS4, ANKFY1, MANBAL, RCOR1, ZNF217, SZRD1, AKAP11,
KCNT2, NAE1, MIEF2, TMEM183A, COX15, TMEM161B, SEMA6D, LIMD1, RITA1, BRD4, TPM3, CYREN, IFNLR1, MRPL35, ZBTB42, NUAK1, AEBP2, PLPP1, COPS7A, PRKAR1A, RET, HS3ST3B1, IL10RB, MINDY2, WNT5B,
LMBR1L, LDLRAP1, CACNA2D1, IL18BP, RANBP10, ORMDL3, CDC42EP1, COL5A3, FERMT1, RNF114, NUTF2, HDAC5, SLC7A6, INCENP, RBAK, FBXW11, PHLPP2, IQSEC1, RPL13, HNRNPDL, PIP4P1, TWSG1, SLC2A8, NDUFAF8, ZBTB5,
CBFB, SERTAD2, SIK2, SRSF10, SAMD9, RAVER1, LRRFIP2, GGA3, ANKIB1, TRAC, SLC1A4, DTX3L, CDV3, APLP2, TBL1X, PDE3B, PIM1, BHLHE40, STK35, LRRC8D, TCAIM, TMEM178B, RC3H2, ZNF711, LAPTM4A,
FLCN, HMCES, TARBP2, GFOD1, SLC35D4, PLPBP, DVL2, JCAD, RTTN, HECTD4, ATXN7, RHOG, ZNF543, PCDHA9, AFAP1, DNAJC8, SPG21, CEP55, SALL1, NTN1, DCAF7, HSPA4L, CLIP1, KRAS, CALB2,
BCCIP, MLX, NAT10, PXDN, GTPBP1, WWP1, KATNAL1, SUSD6, ELF4, ATF6, SLC35B2, KLF4, LONRF1, PKDCC, HIC2, CLU, ABCF2, BICRA, SRGAP1, HDGF, CNOT6, MGRN1, AVL9, EDIL3, ACVR2A,
SRPRA, EVI5, TMEM43, FOXC1, SPDL1, TSR2, PLEKHA7, FNDC3B, B3GALT6, TRMT112, STRADA, API5, CEMIP, WDR5, IRF2BP1, LRRC47, RNF138, WDR47, RNF7, ACSS2, RPRD2, SERF2, FUZ, DCP1A, ETV5,
MAP2K1, IRS4, TMEM39B, XPNPEP3, RGMB, SCAMP1, GPR157, ABCB1, ONECUT2, CPEB3, SLIT2, BET1L, VMA12, BICD1, ADAMTS5, SREK1, LAMP2, PNN, KIF3B, SEC61A1, HECA, ITGA5, PCDHA5, MLLT6, TUBA1B,
PLXND1, TBC1D16, E2F7, FOXD2, CDC42SE2, NFIB, CERK, TMED8, COL4A5, FLOT2, TDG, SLC30A7, EDN1, UBN2, CTDSP1, MNT, AL049629.2, RUNX1T1, SDCBP, LRCH4, SAMD4A, YTHDF1, ZNF469, CHRNE, THRA,
HNF4A, MIA-RAB4B, PTCD3, ST6GAL1, ACTR2, SPCS3, COX10, CDCA4, COL12A1, NSMCE3, ATP6V0E2, NAA40, MAN2A2, PTGFRN, ATXN7L3, ZNF827, ADSS2, CENPT, RETREG2, GPR180, XIRP2, SPATS2, TRIM71, MRPS34, INO80D,
ZDHHC8, ACTG1, SAV1, ETNK1, AMER1, EDA2R, DNAJC10, WDCP, SPR, WDR37, ZMYM4, ADISSP, PDS5B, BTG2, SF1, ING1, LY6E, MYO1D, ATP6V1D, SEMA7A, ANKRD39, SLC25A37, STIM1, TPRG1L, ATE1,
CHP1, CNNM2, ARPC5L, CEBPZOS, PDGFA, ENC1, SSR1, GPCPD1, SLC41A3, PPP1R9B, MAP7, POLR3F, IRF1, SMCHD1, AKT2, PTPN4, GTPBP10, ZNF501, CHD6, PLEKHG4, DOCK5, HERC2, CMTM4, IPPK, CNOT2,
FAT4, RTL8C, KCNJ2, DDX19A, ABL2, TIGD5, ZNF382, RCBTB1, RPTOR, TRIP12, CTNNBIP1, AJUBA, ABCB8, CCDC59, CCND3, SEPTIN6, DCP2, UPF1, JAM3, ELK4, ILF3, SIAH1, UTRN, SMAD4, CDK12,
TMEM135, PAFAH1B1, SAMD10, PPP3CB, KIF23, RRP1B, UBE2H, GPR158, PRKAA1, SEC14L1, GIT1, CTDSPL, BRPF3, ATXN2, SUV39H1, ARIH2, EFNB1, COL6A1, ADGRL1, ADAMTS9, SH3GL2, KCTD8, IFT122, ALG3, CORO1C,
LRP6, SPTY2D1, TMPPE, ZNF445, RASGEF1B, PCBD2, FIGNL2, TK2, IPO8, PPP1CA, PIK3R3, UBE3C, MIGA1, HMGB3, LATS2, PODXL, TIPARP, DAAM2, NOP9, RAB11FIP5, STX17, BRAF, FOSL2, SKI, CYP2S1,
CDC37L1, ATP11A, EIF4B, PTPN3, BCL7A, GPAM, ENTPD6, SAFB, ZMAT3, COBLL1, PSMD9, SORBS3, CRACR2B, SNU13, THEMIS2, UAP1L1, GNG12, KRI1, KHNYN, VAMP4, POGK, USP25, FBLN1, IFRD2, GNA12,
OSBPL3, TMBIM1, SDF2, CDK5RAP3, PEDS1-UBE2V1, TMEM245, PHF19, RAD23B, SIN3B, KCNK1, ETV3, EPDR1, ELMO2, CEMIP2, IDS, LRIG2, BCL9L, ZBTB43, MPP7, ZCCHC14, AIRIM, NR4A2, UNG, ISLR, HOXA10,
RNF125, B4GALT1, MKNK1, RNF10, CUL2, MED11, UBFD1, SLC29A2, SIX5, PPP6R2, CNNM3, TTC38, SMS, REXO1, CORO2B, RCAN1, SSH2, FBXO3, DUS1L, PCDHA10, MADD, NFATC3, PLEKHA1, FEZF1, TMEM184A,
ARPP19, NRN1, GOT2, SLC25A38, PDLIM5, EXTL3, CGN, PPARA, TGOLN2, IPO9, CRKL, PCDHA3, PIEZO1, HEATR1, UNC119B, RSBN1, TCTN3, MAP3K21, DENND1A, PDPK1, MCM5, SHCBP1, SMIM13, UBE2J2, TIMP2,
SMARCD2, ATP6V1H, LDOC1, SOCS7, PALD1, EN2, RPH3A, FRMD6, EIF2B1, CANT1, RPRD1B, UBL4A, MUL1, THY1, ITPRIP, MTCL2, USP22, SIMC1, CBX4, ATPAF1, DAB2IP, MEGF8, TAB2, DAG1, CCDC85C,
PPIF, SNX8, CEP170B, NCK1, LETMD1, TNKS, CRYBG1, IL6R, MT2A, C2CD5, KRTAP20-2, PFN1, XRCC5, KCNV1, COPS4, CAMK2G, TPI1, CDK16, TENT5A, SRXN1, ZNF618, RCC2, AP000295.1, FAM81A, SLC30A10,
TRANK1, DEF8, MKX, HELZ2, SCD, COPZ1, YRDC, ZNF91, SMAD3, PCMT1, SLC12A6, MAPK9, CACUL1, STK4, CDK4, TPP1, CD2AP, COPS2, AC068946.2, STAG1, BTBD1, PPIG, PPP1R16B, IL2RB, ZC3H6,
KAT7, MIOS, LSP1, USP14, RBM4, BTN3A2, SLC38A4, KIRREL1, LIN7C, HAS2, JAKMIP2, LPIN2, WDR26, AL358472.7, ATG14, RNF213, SYS1, LCOR, ATG9A, UBXN7, GRK2, RNF152, PAFAH1B2, SH3BP5L, ATP1B3,
TMEM87A, DCTN5, SRSF11, NCBP2AS2, PSKH1, TBX2, IHH, SELENON, SRSF2, CDC14A, RTCB, TAOK1, DYNC1I1, PCDHA12, GTF3C5, CDC27, LSM4, ZNF791, NAA25, RNF166, SLC68A1, CA8, NEXMIF, UBE2B, HIPK2,
SMARCE1, XPC, SNRPA1, NAA60, NAPA, CIC, ZNF326, SMIM15, KDR, RTL8B, MED20, GIGYF1, SNAP23, RNFT2, CBX6, IRF2BP2, PURB, SFN, ANAPC13, NCOR2, CCDC50, CNN2, MBNL3, VDAC2, USP15,
RPS6KB1, ZNF264, PLEKHF2, GOLGA7, GCC2, PAGR1, ARHGAP12, GALC, WBP11, CDADC1, SPEN, AGRN, ITPR1, MMP16, GALNT7, PRKCI, TM7SF3, TBCK, HACD3, NHLRC2, BLOC1S5-TXNDC5, LRRC32, IKZF2, PGRMC2, C2orf42,
PDPN, SPRED1, TSKU, PCDHA6, GORASP2, ST3GAL2, SLC16A13, XPO6, AKAP12, WNK2, RNASEH1, FGFR1, AIP, WASF2, TBCEL, ATP2A2, ENAH, SEH1L, DNAJC5, INTS2, KIF5A, ZFHX4, ROCK2, COG1, JDP2,
FUBP1, DMTF1, ZFYVE26
